Organism: Homo sapiens
Source: ChEA3 tissue library, endocrine glands
Content: genes co-expressed with the factor in samples of this tissue

Co-expressed genes (300):
MINK1, SH3GLB2, HDAC7, ZMIZ2, TAOK2, NBEAL2, RAB11FIP3, WDR6, ATN1, CLSTN3, MLLT6, HIP1R, ABTB1, SLC12A4, ZBTB4, PRR14, SH2B1, PBX2, DDR1, TMEM259, ENGASE, ATP13A1, DNAJB2, FLOT1, TLE5,
LRCH4, ACTR1B, CSNK1D, CNOT12, TMEM74B, EXOC7, ZNF513, MAPK13, SUPT5H, DCST2, INO80E, PPP1R12C, MICAL1, B4GALNT3, FHIP2B, PICK1, GSDMD, CBX7, PLXNB2, CIC, TBCD, ABCA7, CCDC92, SNRNP70, FBRS,
CDIPT, SGSM2, RING1, RUSF1, PRR12, LLGL2, PARP12, INPPL1, PHC1P1, GAK, ARF3, SEPTIN8, PTMS, RAB5B, SIGIRR, PCBP4, TAF15, HNRNPA2B1, AKT1, DDX42, LZTR1, DENND1C, RAI1, PARP3, TJP2,
LYNX1, MEF2D, AGAP3, GORASP1, ACADVL, CA11, SPINT1, CDC42BPG, PPP2R5B, CSNK1G2, KIFC2, PLD2, NFE2L1, CSRP1, GABBR1, RTKN, FLII, PRPF40B, ZC3H7B, PXN, TMEM129, PDGFB, NPIPA1, NFATC4, ZNF768,
ANO8, PEX5, PRRC2A, PTPA, SEPTIN5, FBXO44, RXRB, ZBTB22, CALCOCO1, SPRYD3, BCL2L2, FKBP8, PIGQ, DGKQ, CLDN4, AC006449.1, AC006449.2, ZDHHC8, DVL3, FLOT2, MTMR11, NHSL3, MSL1, GAA, ZER1,
EIF3C, RHPN1, DCTN1, ATXN7L3, VANGL2, TEAD3, GOLGA2, GGT7, NOXA1, ACIN1, CHD3, FBXW4, ZNF664, MXD4, ST14, SEPTIN9, VARS2, HCG4P3, PACS1, PRR36, PTP4A3, CD9, ZNF692, CAPNS1, SRRM2,
ACBD4, TAF1C, PERP, RGL3, ODAD4, CCDC74B, GPR108, SHC2, MAP3K11, TSPOAP1, PFKL, HSFX1, CAMSAP3, LEMD2, DHX16, CLDN7, PTPN23, IL4R, ABR, GNL1, GBA2, CDK5RAP3, SSH3, CCDC61, BAHCC1,
FAAH2, LAMA5, EPN3, USF2, EML3, RECQL5, DCAF8, GPRC5B, LENG8, TRIM26, CLIC6, TNK1, ACTN4, OTUD1, CYB561, DAB2IP, DMTN, VAMP4, LMTK1, TNFRSF1A, ZNF219, PDE4A, ARVCF, TFE3, ADGRB1,
SLC38A10, FGF17, MOGS, AC112229.1, CTNNA1, CTD-2331H12.5, EEIG1, FHOD1, THRA, INTS1, PRSS22, ADD1, UPF1, ARAP1, SPINT2, SACK1H, IGSF8, ABCA3, CAPG, NBR1, TNIP1, PLVAP, FCHSD1, CPLANE2, TRAF1,
LSR, SDF4, PPARD, TTC9, GNB1, CTDSP2, AC255361.1, PARP10, CTBP1, IQCE, VPS39, ZNF784, HDAC6, PPM1M, ELMO3, VPS16, SLC12A7, GRIK5, MAN2A2, ZNF512B, TMCO4, SLC16A8, DTX3, TPCN1, GIT1,
UNK, NUCB1, ZNF204P, CEP170B, NUMA1, ZNF865, VPS26B, HNRNPH3, SLC25A23, TSPAN9, C1QTNF1, DAXX, MVP, RP11-163E9.2, RETREG2, KCNJ16, EIF4E3, MAP7, ZMYND11, SHTN1, GBP2, SERINC2, NFIC, NAGA, ULK1,
MFSD6, PPP6R2, PEX6, LAMB2, RAP1GAP2, AC138969.4, ERCC5, SATB1, PPP1R26, COQ8B, STRADA, MAP3K6, SLC27A2, GMIP, RIBC2, RSAD1, NCKIPSD, KCNH3, TYK2, SEL1L3, ENTPD6, COASY, TAB1, ITM2C, ISY1-RAB43

Transcription factor: STAT6 (signal transducer and activator of transcription 6)
